# Corticosterone Methyl Oxidase II Deficiency (CMO II)

Organism: Homo sapiens
Source: SMPDB, Enrichment Map gene sets

Genes (11):
- AKR1C4 (aldo-keto reductase family 1 member C4)
- AKR1D1 (aldo-keto reductase family 1 member D1)
- CYP11A1 (cytochrome P450 family 11 subfamily A member 1)
- CYP11B1 (cytochrome P450 family 11 subfamily B member 1)
- CYP11B2 (cytochrome P450 family 11 subfamily B member 2)
- CYP17A1 (cytochrome P450 family 17 subfamily A member 1)
- CYP21A2 (cytochrome P450 family 21 subfamily A member 2)
- HSD11B1 (hydroxysteroid 11-beta dehydrogenase 1)
- HSD11B2 (hydroxysteroid 11-beta dehydrogenase 2)
- HSD3B1 (hydroxy-delta-5-steroid dehydrogenase, 3 beta- and steroid delta-isomerase 1)
- HSD3B2 (hydroxy-delta-5-steroid dehydrogenase, 3 beta- and steroid delta-isomerase 2)

Identifier: SMP0000578
